Organism: Homo sapiens
Source: Human Phenotype Ontology gene annotations

Genes with this phenotype in their diseases (4):
- EFHC1 (EF-hand domain containing 1): juvenile absence epilepsy 1 (OMIM:607631, 2/2)
- GABRG2 (gamma-aminobutyric acid type A receptor subunit gamma2): febrile seizures, familial, 8 (OMIM:607681)
- KCNMA1 (potassium calcium-activated channel subfamily M alpha 1): generalized epilepsy-paroxysmal dyskinesia syndrome (OMIM:609446, 3/13); Generalized epilepsy-paroxysmal dyskinesia syndrome (ORPHA:79137, frequent)
- SCN1A (sodium voltage-gated channel alpha subunit 1): developmental and epileptic encephalopathy 6B (OMIM:619317, 3/9)

Phenotype: EEG with spike-wave complexes (>3.5 Hz)
The presence of complexes of spikes and waves (>3.5 Hz) in electroencephalography (EEG).
Identifier: HP:0010849
Parent terms: is a EEG with spike-wave complexes
